Compound: Telaprevir
Species: Homo sapiens
Database: DSigDB
Evidence: approved drug, PubChem bioassay activity

Targets (10):
- F2 (coagulation factor II, thrombin): IC50 1.0 uM
- CTSB (cathepsin B): IC50 2.3 uM; IC50 4.4 uM
- CTSL (cathepsin L): IC50 3.5 uM
- ELANE (elastase, neutrophil expressed): IC50 0.68 uM; IC50 8.0 uM
- PLG (plasminogen): IC50 8.7 uM
- CTSS (cathepsin S): IC50 0.3 uM
- CTSV (cathepsin V): IC50 1.35 uM
- CMA1 (chymase 1): IC50 0.026 uM
- CTSK (cathepsin K): IC50 0.63 uM
- CELA1 (chymotrypsin like elastase 1): IC50 0.03 uM
